Organism: Homo sapiens
Source: DSigDB
Evidence: text mining of abstracts

Genes named with it (11):
- RUNX2 (RUNX family transcription factor 2): PMID 22321691, 23234812, 20204596, 23529235, 23529235, 21839191
- BEST1 (bestrophin 1): PMID 21276882, 24457408, 22124575, 19957162, 23389695, 22125019
- BTF3P11 (basic transcription factor 3 pseudogene 11): PMID 21228900, 22125019, 21365582, 22426695, 23543663, 20840284
- TNFRSF11A (TNF receptor superfamily member 11a): PMID 22426695, 23543663, 22870463, 24964310, 22338309
- ESR1 (estrogen receptor 1): PMID 20080842, 22795089, 24192561, 23614635, 20690088, 22356102
- CEACAM1 (CEA cell adhesion molecule 1): PMID 22117625, 24855401, 20485916, 21752890, 21343258, 20560105
- TNFSF11 (TNF superfamily member 11): PMID 21228900, 22125019, 22684739, 21365582, 23543663, 20840284
- TCP1 (t-complex 1): PMID 21368099, 22795089, 23614635, 23828276, 23121774, 20690088
- SOST (sclerostin): PMID 21566129, 22451221, 24642527, 22684739, 20205677, 21132409
- PTH (parathyroid hormone): PMID 20464378, 23246791, 21698357, 22038453, 21787286, 22572963
- CASR (calcium sensing receptor): PMID 23925392, 21566129, 22125019, 20584969, 21365582, 20205677

Compound: Protelos
